Organism: Gallus gallus
Source: Gene Ontology annotations
Aspect: biological process
Evidence codes: IBA biological aspect of ancestor; IEA electronic annotation; ISS sequence or structural similarity

Genes annotated directly (6):
- TBCE: involved in, IBA; IEA
- TBCB: involved in, IEA
- TBCD: involved in, IEA; ISS
- TBCC: involved in, IEA; IBA
- TBCEL: involved in, IBA
- TBCA: involved in, IEA

Shown not to apply (1):
- RP2 (RP2 activator of ARL3 GTPase): involved in, ISS

GO term: post-chaperonin tubulin folding pathway
Completion of folding of alpha- and beta-tubulin; takes place subsequent to chaperonin-mediated partial folding; mediated by a complex of folding cofactors.
Identifier: GO:0007023
Parent terms: is a tubulin complex assembly
